3-sulfino-L-alanine: proton, glutamate antiporter activity
Bos taurus, Gene Ontology annotations

Enables the transfer of a solute or solutes from one side of a membrane to the other according to the reaction: 3-sulfino-L-alanine (cysteinesulfinate) (out) + H+(in) + L-glutamate(in) = 3-sulfino-L-alanine(in) + H+(out) + L-glutamate(out).

Identifier: GO:0000514
Parent terms: is a sulfur amino acid transmembrane transporter activity; is a dicarboxylic acid transmembrane transporter activity; is a proton transmembrane transporter activity; is a neutral L-amino acid transmembrane transporter activity; is a modified amino acid transmembrane transporter activity; is a amino acid:monoatomic cation antiporter activity
Aspect: molecular function
Evidence codes: IEA electronic annotation

Genes annotated directly (2):
- SLC25A12 (solute carrier family 25 member 12): enables, IEA
- SLC25A13 (solute carrier family 25 member 13): enables, IEA
